Compounds and their targets, Probes & Drugs
Organism: Homo sapiens

example 131 [WO2009133348]: NGFG (inhibitor; biochemical pActivity 9.27)
LM11A-31: NGFR (binding agent)
LM11A-31: NGFR (biochemical pActivity 7.7)
CASTANOSPERMINE: NGLY1 (biochemical pActivity 4.03); GAA (biochemical pActivity 5.45); GBA2 (biochemical pActivity 4.72)
FH535: NHERF1 (cellular pActivity 4.72)
RS5517: NHERF1 (cellular pActivity 4.89)
PD241690: NISCH (biochemical pActivity 5.28)
PD180470: NISCH (biochemical pActivity 5.6)
PD091621: NISCH (biochemical pActivity 6.63; cellular pActivity 7.86)
AGN 192403 hydrochloride: NISCH (biochemical pActivity 7.38)
FENOXAZOLINE: NISCH (biochemical pActivity 8.7)
BENAZOLINE: NISCH (biochemical pActivity 9.2; cellular pActivity 8.89); MAOB (biochemical pActivity 5.83); MAOA (biochemical pActivity 4.86)
PD217095: NISCH (cellular pActivity 8.19)
PD218114: NISCH (cellular pActivity 9.7); ADRA2A (cellular pActivity 5.59); ADRA2B (cellular pActivity 5.38)
BAL-0598: NLRP3 (binding agent, inhibitor; biochemical pActivity 6.96)
BAL-1516: NLRP3 (binding agent; biochemical pActivity 7.84)
Fc 11a-2: NLRP3 (biochemical pActivity 5.0)
JC-171: NLRP3 (biochemical pActivity 5.07; cellular pActivity 5.08)
PD159088: NLRP3 (biochemical pActivity 5.18)
NLRP3-IN-2: NLRP3 (biochemical pActivity 5.49; cellular pActivity 5.49)
JC124: NLRP3 (biochemical pActivity 5.49; cellular pActivity 5.49)
Methylene Violet 3RAX: NLRP3 (biochemical pActivity 5.64); L3MBTL1 (biochemical pActivity 4.4)
YQ128: NLRP3 (biochemical pActivity 5.8; cellular pActivity 6.45)
JT-001: NLRP3 (biochemical pActivity 5.92; cellular pActivity 7.2)
NLRP3-IN-25: NLRP3 (biochemical pActivity 6.24; cellular pActivity 7.68)
NVP-DFV890: NLRP3 (biochemical pActivity 6.74; cellular pActivity 8.16)
NLRP3-IN-21: NLRP3 (biochemical pActivity 6.96; cellular pActivity 6.5)
NBC 6: NLRP3 (biochemical pActivity 7.13)
PD187561: NLRP3 (cellular pActivity 4.15)
Caflanone: NLRP3 (cellular pActivity 4.38)
LICOFLAVONOL: NLRP3 (cellular pActivity 5.07)
BMS-986299: NLRP3 (cellular pActivity 5.62)
PD243218: NLRP3 (cellular pActivity 6.22)
NLRP3 agonist 1: NLRP3 (cellular pActivity 6.26)
ClpB-IN-1: NLRP3 (cellular pActivity 6.3)
PD128090: NLRP3 (cellular pActivity 6.41)
NLRP3-IN-94: NLRP3 (cellular pActivity 6.62)
NP3-146: NLRP3 (cellular pActivity 6.77)
(S)-NT-0796: NLRP3 (cellular pActivity 6.92)
MS-II-124: NLRP3 (cellular pActivity 7.08)
